Phenotype: Skin vesicle
Species: Homo sapiens
Database: Human Phenotype Ontology gene annotations
Description: A circumscribed, fluid-containing, epidermal elevation less than 10mm in diameter at the widest point that (i) Contain serous exudates or serum mixed with blood or pus; (ii) Are discrete, grouped, irregularly distributed, or linear as in Rhus dermatitis; (iii) Are short-lived. Vesicles may break spontaneously or evolve into bullae by enlarging or coalescing with other vesicles.
Identifier: HP:0200037
Parent terms: is a Abnormal blistering of the skin; is a Localized skin lesion

Genes with this phenotype in their diseases (28):
- DKC1 (dyskerin pseudouridine synthase 1): Dyskeratosis congenita (ORPHA:1775, occasional)
- TERC (telomerase RNA component): Dyskeratosis congenita (ORPHA:1775, occasional)
- ATP2C1 (ATPase secretory pathway Ca2+ transporting 1): Hailey-Hailey disease (ORPHA:2841, very frequent)
- COL7A1 (collagen type VII alpha 1 chain): Localized dystrophic epidermolysis bullosa, pretibial form (ORPHA:79410, occasional)
- ATP2A2 (ATPase sarcoplasmic/endoplasmic reticulum Ca2+ transporting 2): Darier disease (ORPHA:218, occasional)
- PARN (poly(A)-specific ribonuclease): Dyskeratosis congenita (ORPHA:1775, occasional)
- STAT3 (signal transducer and activator of transcription 3): Autosomal dominant hyper-IgE syndrome due to STAT3 deficiency (ORPHA:2314, occasional)
- PPOX (protoporphyrinogen oxidase): Variegate porphyria (ORPHA:79473, frequent)
- WRAP53 (WD repeat containing antisense to TP53): Dyskeratosis congenita (ORPHA:1775, occasional)
- POGLUT1 (protein O-glucosyltransferase 1): Dowling-Degos disease (ORPHA:79145, very rare)
- POFUT1 (protein O-fucosyltransferase 1): Dowling-Degos disease (ORPHA:79145, very rare)
- DSC3 (desmocollin 3): hereditary hypotrichosis with recurrent skin vesicles (OMIM:613102, 4/4)
- TYMS (thymidylate synthetase): Dyskeratosis congenita (ORPHA:1775, occasional)
- MEFV (MEFV innate immunity regulator, pyrin): Sweet syndrome (ORPHA:3243, occasional)
- RTEL1 (regulator of telomere elongation helicase 1): Dyskeratosis congenita (ORPHA:1775, occasional)
- NOP10 (NOP10 ribonucleoprotein): Dyskeratosis congenita (ORPHA:1775, occasional)
- CTC1 (CST telomere replication complex component 1): Dyskeratosis congenita (ORPHA:1775, occasional)
- NHP2 (NHP2 ribonucleoprotein): Dyskeratosis congenita (ORPHA:1775, occasional)
- TINF2 (TERF1 interacting nuclear factor 2): Dyskeratosis congenita (ORPHA:1775, occasional)
- PSENEN (presenilin enhancer, gamma-secretase subunit): Dowling-Degos disease (ORPHA:79145, very rare)
- KRT5 (keratin 5): Epidermolysis bullosa simplex with circinate migratory erythema (ORPHA:158681, frequent); Dowling-Degos disease (ORPHA:79145, very rare)
- USB1 (U6 snRNA biogenesis phosphodiesterase 1): Dyskeratosis congenita (ORPHA:1775, occasional)
- PLEC (plectin): Epidermolysis bullosa simplex with muscular dystrophy (ORPHA:257, very frequent)
- ACD (ACD shelterin complex subunit and telomerase recruitment factor): Dyskeratosis congenita (ORPHA:1775, occasional)
- TERT (telomerase reverse transcriptase): Dyskeratosis congenita (ORPHA:1775, occasional)
- SLC35C1 (solute carrier family 35 member C1): Leukocyte adhesion deficiency type II (ORPHA:99843, occasional)
- PTPN6 (protein tyrosine phosphatase non-receptor type 6): Sweet syndrome (ORPHA:3243, occasional)
- NPM1 (nucleophosmin 1): Dyskeratosis congenita (ORPHA:1775, occasional)
